# mRNA_NR2F2_19796622

Organism: Homo sapiens
Source: Harmonizome dataset ESCAPE Omics Signatures of Genes and Proteins for Stem Cells
Set type: PubMedID
Association: gene-PubMedID associations by PubMedID of publication reporting gene signature
Measurement: association by data aggregation

Positive association (997):
GIP, S100A14, WNT2B, HAPLN3, SLC4A2, AGPAT3, AFAP1, CASTOR1, DMRTC2, VSTM2L, PDE1A, CFAP161, SYNJ2, RHPN1, LAMC2, CCN2, FGF18, RHPN2, LONRF2, STXBP1, SAA3P, LY6K, OSM, PTPN20, PLEKHF1,
GBP3, PALM2AKAP2, TTC9B, RAB39A, LFNG, KRT14, IRGM, FAM169BP, KLHL35, MICAL2, HMGB3, ENTPD2, CD7, CD55, PIK3R3, CST3, SNX20, S100A5, RSAD2, RASA4, PLAAT1, OAS2, C1QTNF1, EFNB3, GSG1,
AFAP1L2, KRT19, SH2D3C, BRWD1, CHIT1, CTSS, M1AP, GAD1, CELF6, SPINK7, CARD19, YES1, S100A16, NIN, SLC35G1, GMNN, CTSW, SLC9A9, NKX2-2, ADAMTS14, WDR86, PMP22, NUP62CL, COL14A1, ALOX15,
FGR, DUSP26, SLC22A25, VPREB1, SRRM4, DICER1, IGSF5, LCTL, CPLX2, KIAA1755, PPP1R16B, KDR, ZNFX1, KRTDAP, PTGDS, ID3, TMEM92, OTUD7A, CD274, CCN1, ADCY5, FHL2, SASH3, C10orf53, SACS,
CCDC169, IL6R, BTNL9, APOF, OR10A5, ABCB11, PLA1A, IGFBP2, TTC9, OBSCN, STARD8, LMCD1, ABR, CEP112, CARD10, ABCC12, CCSER1, FGF21, IL36R, CPB2, NPY4R, LMX1A, RNF32, GJB2, RAB11FIP5,
MDFI, ITGA11, SYNC, BRDT, CHL1, PDLIM4, REG3A, ZNF780A, ALOX12P2, TSPAN17, GBP6, SLC6A15, MCF2, HTRA1, SOX18, INHBE, NMI, KRT7, SYNPO2L, SLC15A2, ACOT1, SH3BGRL, USP17L5, SPESP1, HYDIN,
CD79A, TNFRSF19, SPI1, PSME2, FBXO27, IQGAP2, MGP, GBP1, RADIL, DCC, SLC35G2, APBA1, PCSK9, KLHDC8B, PCLO, PLXNC1, CD8B, FFAR4, TCIM, TMEM130, VGLL3, RNF213, GPHA2, DPYSL2, PLA2G12B,
ARMCX3, ROBO3, SLC39A4, ZSCAN5B, CPM, PDGFB, CRYGB, ALPG, FEZF2, CLPS, GCNT3, GLIPR2, NAV1, CCDC180, KRT79, USP26, ALK, GPRIN1, ASZ1, RBFOX1, FABP3, PDPN, NOD2, CPNE2, COXFA4L2,
GRIFIN, HSPB2, AUTS2, ZBTB10, ATP6V1C2, RGS16, SLC51A, SCN3A, TRIM5, HAPLN2, HS3ST3B1, HSPA12B, STRA6, CNRIP1, NR2E3, CSPG5, KCNU1, LMAN1L, PTGS2, WFDC12, B3GNT5, GABRR1, OTX2, SARDH, CHRNB2,
HRH3, NUAK2, KLHDC7A, ACOXL, NAPSA, CYP2C18, TUBA1A, BAIAP3, CLU, CDH13, TP53RK, PADI6, FXYD6, TPRG1, SMPD3, ASGR2, HSPB8, STX3, EN1, NRG4, ITGA9, SPO11, ZDHHC19, TH, PDLIM2,
TFPI, FABP4, SLC5A3, PRDM8, EEF2K, TNNT3, TAGLN3, CLMN, TSPAN8, SCN2B, NXF3, ELF5, SUSD3, ADAMTS9, UBTD1, SHISA4, HSPB3, LRRN2, CALCOCO2, HIPK2, USP36, IGFBP5, ZEB1, CABS1, XBP1,
UCMA, NINL, RAD51AP2, TATDN2, SNAI1, IL17B, NDFIP1, MESP1, GJB4, OPRL1, SSTR2, LIPH, NFE2L3, PYGL, MYPN, NAALAD2, DMKN, SV2C, TMEM40, PYCARD, DOK1, GADD45G, GGTA1P, EBP, NUAK1,
FLNB, MOXD1, ABCB5, SERPINB6, IRF2BPL, IRS2, MIP, CHST1, RLBP1, IL17RC, PTPRB, MYH7, PLAC1, SDC3, SLC28A2, PTPN13, FLT4, MISP, TSKU, NKX2-8, SOHLH1, JDP2, STK32B, CDC42EP1, NPR2,
SLAMF9, SNTG2, LIX1L, CD40, CREB3L2, CLIC5, XPNPEP2, MPZ, LRP2, AIF1L, PRG4, GSTM1, ACTG2, TFAP2C, ZNF202, MGAT3, DNAH2, LSMEM1, CALB2, KCNG3, CHRM3, TGFB2, SLC2A6, CRABP2, NR6A1,
NUPR1, LRRC8C, VIM, PORCN, KLF8, MCAM, LOC100505767, FBXO15, NKX2-4, HSD11B2, FZD8, RIT2, BMP8B, ROBO4, GPX7, PRSS12, XAF1, TNFRSF21, SLC12A2, IGLL1, PLPP1, SMS, TEKT1, HSPA12A, RGS8,
FADS2, COL27A1, PTGS1, DNAH10, INPP4B, DGAT2, PARVB, GUCY2C, TDRD7, DNER, TEX15, ELAVL1, COL4A1, CPSF4L, COL9A2, PAPOLB, EN2, FEZ1, FAM53B, MAF, TCP11X2, SERPINH1, ACTA1, TEX13B, HMGA2,
IL17RB, TAPBPL, SFMBT2, EGFL6, SOX13, NLRP4, GRIP2, NAV3, S100A6, SULT2B1, KLK6, LMO1, CHST13, CERS4, PLB1, ASCL2, MRPL17, FOLR2, CA14, RNF135, ANKRD22, CLDN23, PRRC1, ADAMTS7, NPPB,
GLIS3, DUSP5, B3GALNT1, SLC7A10, CDH3, AFP, SNX10, OVOL3, ADAP2, AMOTL2, LHFPL5, FLT1, ZC3HAV1L, EYA4, PSMB8, KLF17, TIE1, NAT8B, SYNPO, ITGA1, PRXL2A, GDPD2, MFNG, IGF2BP1, IL1R2,
SOX30, CLIC3, GJB3, FAM170B, HSD17B2, RDH8, ULBP1, ZBTB44, THY1, STOM, OR56B1, SH3TC1, THBS1, ITIH3, PIK3CB, METTL24, ILDR1, LOXL3, SLC23A3, NLRP5, AHNAK, HESX1, CX3CL1, CALML4, NOSTRIN,
ADGRF5, LATS2, SYCP1, RRAGD, C1QTNF9, KCNJ12, HSD17B3, PGM5, ACTN2, RUSC1, SOHLH2, EVX1, NINJ2, RHOV, FAM163A, HMX2, UNC5CL, FCMR, C12orf60, REG1A, CILP2, MT4, VASH1, GNG13, MSANTD1,
SRGAP1, DYDC2, EOMES, SERPINB1, INSC, HMCN2, PXDN, ETV1, TEAD2, PRSS23, CRB2, COL5A1, ARHGEF9, EIF1AX, NTRK3, SI, FBXL22, KCNS2, TGFBI, SCX, RRBP1, EFCAB5, EFNA4, AHSG, A2M,
MUSTN1, PCOLCE2, DRD1, CMTM3, SLC25A2, MAPK10, PCMT1, TIMP4, PDZD7, MPST, MUC16, PDGFRL, GPR20, LBP, IL7R, SH3BP4, DDR2, GATA3, LY6G6E, MGLL, NGFR, NTN3, ARPP21, CAPN6, IGFBP1,
DNAH8, B4GALT1, PHLDA1, GNG8, AMOT, TUBB3, CMBL, AHNAK2, HEBP1, PIBF1, HTR5BP, DUSP4, LGALS12, BMP8A, CBFA2T3, FBXO6, TSPAN32, LOC102723899, ADAM19, COX8C, TDRD6, ULK1, CD248, FSIP1, IER3,
LRCOL1, CHRNA4, ARHGAP24, HBE1, GSTA2, TBC1D9, DSC1, CRYAB, CASQ2, HOATZ, WFDC2, PER2, CRTAC1, PROSER2, LGALS3BP, LOXL1, C11orf16, CITED1, HORMAD2, BMAL2, SLC16A5, DKK1, KLHL29, EFNA3, PLAUR,
LIMCH1, GALNT1, CARTPT, GJB5, FGFR4, SPATA13, LTBP1, ENDOD1, PHF11, GALNT13, CDKN1A, CDH17, LGALS4, CHRNA1, GPRC5A, LAMA3, RCSD1, CD37, MFGE8, FGG, DDAH2, SETX, OTX2-AS1, SCGN, CYTL1,
MAN1A1, NRGN, ISG15, SEZ6, NOTCH1, UTY, HEPACAM, FXYD2, RDH10, SLC5A1, ENTPD3, IL33, GLUL, PTH1R, NGEF, GGT5, C3orf52, INSL3, DAPK2, PRKCH, ERBB3, NRG1, CFAP100, ABLIM2, WLS,
CPXM2, GPC3, ADCY2, RNF112, FXYD7, ESAM, ADAM32, TMEM255B, CARD11, CD6, NRXN3, H2BW2, MS4A10, IRF1, BDKRB2, CERK, ARHGEF28, ASB10, WFDC9, RTP4, CCN4, ZYG11A, PODXL, TEX101, ATP1A2,
FGFBP1, LPAR1, COL5A2, IFI35, TRH-GTG1-6, EFCAB3, CDO1, CDH2, TMEM243, MYO1H, TRIM43, DPPA3, KALRN, MOGAT1, SLC6A3, ARMCX4, C11orf52, EPAS1, ADAP1, TAC4, THEM5, PCDH8, HIP1, DCLK1, MYOG,
MYOCD, SATB2, CA5A, SH3TC2, TPO, SGK1, GAS6, TMC5, ADAM8, TEX12, TRIM43B, KRT27, KCNQ2, AGXT, CFAP57, PRICKLE2, COL7A1, OPN4, NEDD9, MEX3B, RNF19B, CYP4A22, AMPD3, FCGRT, UBASH3B,
RHBDL2, WNK4, MOBP, STK32A, STK35, OPLAH, SLC38A5, FGF5, PRRX2, SLC35F4, ENDOU, ALDH1B1, MYH4, LRRK2, PPP1R36, SYNE2, CTTNBP2, EFEMP2, FBLN1, MTARC1, EHF, RNF182, TLNRD1, MBL2, GPAT3,
GLOD5, MYRFL, TNXB, TMEM45B, TMPRSS5, PHLDB1, GBP2, ZDHHC22, SNX1, GLRX, CHCT1, KRT75, FES, TRPV4, NHERF4, ABCG5, PLCD4, SH3PXD2B, ROR1, PRND, IGF2-AS, FAM110C, RIN3, DPYSL4, IRAG1,
EDN1, LAX1, GFI1B, TCL1A, SP110, KCTD19, KCNE3, SIGLEC5, ACSS3, NSG2, CXCL17, APOBEC2, ALPL, APOL6, CYSLTR1, G0S2, C1R, ACTA2, SLC4A1, KRTAP4-4, OR1N2, TOX3, PKNOX2, CEACAM1, SESN3,
RASGEF1C, HES3, ABHD2, CCDC172, C16orf89, SLC30A2, SLC43A3, PTGES, SLC27A5, SIPA1L1, TMPRSS7, AQP9, CKB, ZNRF1, VSTM5, WNT4, ZNF428, SLC7A9, TXLNB, SAA2, ST8SIA6, LMNA, ZNF516, CFAP299, RBM44,
GPR37L1, TERB1, LDHC, RAB6B, TES, ANKRD33B, TMEM44, TAPBP, NKAIN4, XIST, ZFP90, ACKR2, TEX19, CABP4, GADD45B, SOCS1, TNNC2, ROPN1L, TMEM63C, RASSF5, ADAMTS10, NPAS1, TPPP3, LOC100130705, CYP26A1,
LCLAT1, EYA1, LRRC18, ETS2, ALDH3A1, SLC38A7, TUBB2A, SLC16A9, CD163, UPK3B, SLC45A3, TGFBR3, PECAM1, CADM3, TNIK, PROB1, MSC, THBD, CLCA3P, LOXL2, STMN3, TRIM7, COCH, IFI27L1, ESX1,
DRAM1, AP3B2, MX2, CYP24A1, MIAT, ZNHIT6, RHBDL3, BTN2A2, SLC1A4, WDFY4, OBSL1, NXF2, AGO4, CLTB, KCNA5, RXRA, TLR5, GPR83, CCDC198, HERC5, SYT4, PLA2G7, IKBKE, ZNF318, ATP6V0A4,
MOB3C, BATF, NXPE4, CYP26B1, JPH2, TMT1B, ACSBG2, JAKMIP1, OR13G1, ERCC4, SCD, PRSS35, SH3RF2, GJD2, LIM2, DPYSL3, GATA1, C6orf15, PSMB10, SASH1, UBTFL1, P3H4, NTRK1, TMC7, IKZF4,
FOLR1, SACK1E, TRH, LCT, BBX, KRT16, FADS1, CHI3L1, HSH2D, NCAM1, ZNF704, ADORA1, ANXA11, ERAP1, STYXL1, CNTNAP3, EMP2, SLC45A2, PDHA2, COL24A1, MPZL2, THAP2, UST, VWCE, CCL25,
ARAP3, SPP1, TAP2, PNMA5, NEXN, IER5, PCP4L1, CIDEC, GRID2, PRRT3, ZCCHC24, CLEC10A, RAPGEF2, CDK5R1, SEMA6A, KIRREL1, CXCL10, PLEKHG3, AARD, ALDH1A3, SMYD1, ZNF560, PLEKHO1, GNA14, UBE2U,
TNNT1, KRT17, MYO1F, RAMP2, LRIG1, RBM15, CTDSPL, NOL4L, CRISP1, PZP, CABLES1, CPLX3, POM121L2, TGFBR2, MDFIC, SLC7A8, CACNA1S, KIAA0513, INPP5J, ARG2, MYOM1, RAB27A

Negative association (793):
IRX5, SELENOP, MEG8, NKX6-3, KCNJ3, SPACA9, MAPKAPK3, BNIPL, CD109, CYP27A1, ETFBKMT, LRRC8B, PKIB, CXCL5, ELOVL6, CFAP20DC, ARHGAP18, TLE5, APOB, HES5, RGS20, PLAG1, MYL7, DTX4, IL3RA,
CTHRC1, LRRC49, TIMM21, ITGB8, UBE2E1, MYB, KCNIP3, RARA, CYYR1, KCNMA1, HAS1, ELAVL4, CALCRL, IRX3, CCL17, CA13, SOX7, ART4, CDX4, ZIC2, SLC6A1, HEY1, BCL2L14, AP1M2, ALKAL1,
NOX4, TMEM54, SVOP, KCNH1, KCNH6, ST8SIA4, PITX2, SSBP2, XDH, RGS2, RHOG, RAD51D, FRMD7, PRSS22, GBX2, SMARCA1, FZD10, GJA3, ZIC1, PDE4B, CKS1B, TICAM2, THRB, TXLNG, RASL10B,
GRM6, ENPP1, RTL1, INSL6, SEMA5B, LTK, EGR4, TBC1D10C, BASP1, IRF5, CXXC5, PPIL6, CYP11A1, FNDC5, C5orf46, BCL11B, DTNA, FUT9, MSANTD4, ATP2B3, CTBP2, GRHL3, CHDH, CDH9, HES1,
TRIM15, LSAMP, PRIMA1, MMP15, ROR2, SPATS1, FOXL2, ABCG1, FRY, TNFRSF1B, PROK2, FAM3D, PCDHB11, RAMP3, CEBPE, SLC12A8, STOX2, KCNIP2, VWF, PCGF5, HUS1B, RASGRP4, ELL3, PKD2L2, GTF3A,
MRC2, CRYBA1, LURAP1L, ICA1L, DDC, VEGFC, ATP12A, FADS6, TPMT, AASS, NTN1, ANKRD63, SLC26A9, HPN, AKAP14, GNAT2, LAG3, ANK1, ABRACL, INSM1, RNF222, GLB1L2, SLC18A1, EGR1, ITPKA,
MRPL34, TF, CRISPLD1, TOR4A, STAT6, FLT3, GNGT1, CACNB2, ITM2B, LRG1, GPM6A, C17orf67, CBR3, BCORL1, NFATC1, NHLRC1, C8orf88, PRKCA, CLIP4, DENND2D, C15orf61, CACNA1H, NUDT12, ASXL3, TEAD3,
GNGT2, MTNR1B, DPP4, STARD6, CCDC171, SLITRK5, GALNT3, CALML3, DLEU7, GRK3, ZHX1, OR1N1, MBNL3, MATN3, CBARP, RAPGEF4, C9orf50, SEC14L4, NQO2, ALPK3, SRPRA, LIFR, BSPRY, FGD4, DSPP,
TMEM263, ARMC3, HOXB5, SPTA1, NUDT18, DPYS, GMFG, GFRA1, KIFC2, TEX14, NRARP, LRRN3, SOD1, HAS2, SCGB1C1, RXRG, TMCC3, CFC1, NFE2L2, CBX2, NPHS1, SAMD12, CNTFR, LRRC27, ARRDC1,
CFH, ABI3, TRPC3, B3GNT3, PLCXD3, KHSRP, CGNL1, CLDN4, SLC24A1, C3orf62, BCAM, SLC25A13, PTER, APOL2, SGPP2, GYPC, SCRN1, NFKB1, MELTF, USP53, ETV4, EPX, CLDN7, TDRD5, SLC16A11,
MFAP3L, PLA2G1B, SLITRK3, SLF1, FXYD4, TFF3, S100PBP, SLC39A8, EGR2, SIX1, SORBS2, ZNF277, CCDC68, NHSL3, FOXP1, DLEU2, TMEM82, RLN3, PRKAG1, DMRTB1, FLJ22184, SLC43A1, SCNN1G, OR5K1, HOOK1,
MYCBPAP, PHACTR2, ENPP3, TMEM253, TTC12, PIP5K1A, DACH1, HOXB8, DLX4, SLC16A7, FHIT, ARHGAP10, ZNF583, DLL1, SLC66A2, MEIS1, QPRT, HDAC9, SLCO6A1, LRRC9, AKAP19, DOCK10, CRLF1, P2RX7, ZIC5,
WNT8A, AKAP9, PRDM13, SYCP3, SLC5A8, KCNT2, PAX6, CRYGN, IKZF2, INPP1, MLLT6, DLK1, TGM1, GABRA5, SLCO3A1, MTSS1, AFF3, TWIST1, THSD1, PCDHA4, HIVEP2, BARX1, HOXA5, ST14, IL13RA1,
PRKG2, OCLN, POF1B, TMEFF2, C11orf87, SULT6B1, OR4C13, DMRT1, CYP39A1, PHOX2A, KIAA0408, JAKMIP2, TIPE3, NT5E, PLPP2, GAP43, FBP1, FLRT1, ANKRD9, FAM169A, PTGER4, MATK, PTGR3, CSF3R, KCNK1,
POLDIP2, MARVELD3, SVIP, LARGE2, PDYN, SCG3, FEZF1, RHOC, CAMK2N1, LY6G6F, SLC6A7, CCKBR, LPGAT1, CPVL, TRPS1, HMGCLL1, SLC67A1, SH3GL2, ITGBL1, PHF19, CYP4X1, OTX1, MANBA, PHLDA2, EFCAB14,
KIRREL2, TMPRSS11D, LGI2, ZNF423, NDRG2, PP2D1, GPR153, ZBTB7B, SCRN2, SRXN1, TUB, BMP6, SLC9A2, LEFTY2, EHHADH, KCND2, CTRL, PABPC4, TBXT, POU4F3, POLR3GL, SLC23A2, CIRBP, CA3, SPSB4,
MPV17L, PLPP3, TGM6, KCNH8, SNX9, PTPMT1, MANSC1, C2orf72, ELMO1, CGN, DUSP9, BCL2L15, ADCY9, AVPR1A, IRX6, H1-3, TRPC1, CYP7B1, SNAI3, CIDEA, ASB4, MAPK12, GNG11, CHRNA9, SP4,
ACKR4, ADD1, CCDC122, PDE2A, PDZD2, CAP2, PCCA, MNDA, FETUB, SKIL, SPAG4, ATP2C2, ADCY7, CNKSR1, RBKS, PPFIA2, TTLL9, CBLN2, DCT, TPSG1, CREB3L1, NHS, NHSL1, HTR1D, BTLA,
PIR, AMELX, ADRB1, HIGD1C, ADAM20, HLF, RUNX3, NTRK2, PRR23A, UBASH3A, GPR171, EPHA1, JAK3, FRRS1L, CRACR2B, BICDL2, GRB7, PROM2, HOXB4, RIMBP3, MAP3K8, MTCL3, SPATA45, COPS3, DOCK11,
AZIN2, CAPSL, MAPK13, SLC6A17, FAM221A, NIPSNAP2, LMTK2, FREM2, OR6P1, TMEM62, STXBP6, EMID1, SLC28A3, CRB3, NRIP1, RUFY2, OTOP1, AKAP7, PSTPIP2, KCNA1, CDKN1C, PROCR, LRP4, LIN7B, SLC5A11,
WNT6, CAMK1D, GALNT7, KCNE5, VEGFB, HOXD11, CDC42EP3, GPX2, EIF4E3, PDE4D, NR2F1, TSSK1B, PLEKHH1, ARMC2, GRTP1, OLIG1, NEUROD1, KIT, PDE5A, FSD1L, PGM2, DOC2A, TBC1D4, PLA2G2C, CABYR,
REST, RAP2C, DYNC2I2, CDYL2, ONECUT1, SOST, FBXO43, CRIP3, GSTA3, TET3, ACP4, ALKBH2, ATP1A4, TRPC6, MYL3, SPACA1, PPM1J, DMRT3, STIM1, ADHFE1, PRSS56, NMNAT3, SPIC, ART1, ARHGEF16,
HIPK4, CREBRF, ACP6, RARRES1, ITGA8, UPP1, ZNF641, IDUA, STK26, SLC41A2, FBXO24, OPCML, CCDC69, GEMIN7, PRSS8, WIPF3, SH2D1A, SIX3, MACC1, PARD3, TRIM14, SNX24, ARFGEF3, SLITRK4, TRMT9B,
C3orf80, ST6GALNAC2, TBX4, VGLL2, PLXDC2, STAU2, CIMAP3, RASGRF1, CHPT1, DLX5, PDE8A, HOXA6, PDK1, LPP, FGF13, MMD2, GBX1, TMEM217, SEMA4A, ZNF676, KLC3, FIGLA, INHBB, DNMT3A, NBEAL2,
KCNJ15, GALT, MYL6B, SDR42E1, USP15, FIGN, SRC, SOX1, VWA5B1, GATA6, GNB5, DOK5, COMP, DHRS7, COLEC12, CASD1, HOXB13, LMO4, CFAP43, BDH2, EPHA2, CACNA1A, ROM1, SMYD2, CFAP221,
ST6GAL1, HOXC6, RND3, ST8SIA3, SGK3, IRX4, KYNU, MBP, P2RY1, MMP14, GABRA2, FOXA2, ACSM3, PRRG3, TXNDC2, CDCP1, BMERB1, IRS4, PIGZ, ZSWIM6, TCF7, HOXA4, OVOL1, TMEM220, SPATA20,
HS6ST2, OPRK1, SVOPL, HJV, GGT1, PERP, SPON1, IL17RE, SP8, GDF1, FGF4, AGRP, FHAD1, UCP1, PPARA, SPDYA, LAD1, SLC8B1, STK4, ARK2C, STEAP2, SCHIP1, PDE4A, DFFB, ACSL6,
KCNK4, MAFB, GRP, EREG, OR2AG2, MIF4GD, MBNL1, SERTAD4, KRT25, PIWIL4, ART5, ARHGEF5, SERPINI1, POU3F3, OR8D4, RAVER2, SLC9A7, EPB41L5, C1orf54, NPY, PTCHD1, MAPK4, ZFAND4, SLC44A4, SMARCD3,
LHX2, CD96, PAK3, FAM221B, HOXD13, PCOLCE, COBL, PPL, LACC1, PTPN6, TYRO3, MASP1, PYCR2, BMPR1B, WNT5A, HEBP2, ZNF551, GPX4, DECR1, HOXB7, CLNK, ALDH1A2, UPK2, AQP3, MMP11,
NPR3, NAB1, FARP1, CDC50B, CLCNKB, RABGAP1L, TLE6, C8A, EFCAB10, POU6F1, PLCXD1, APLP1, CHN2, HYI, RPTN, KCNAB2, LACTB, MINAR1, MEG3, HOXB1, DSG2, OR9A2, GHRL, TNS2, RBM47,
FAXC, SIAH2, FOXD3, FGF14, PMM1, SYTL1, HECTD2, ADAMTSL3, OR8D1, NR3C1, PYGO1, RRM2B, MXD1, FAH, ZNF786, HOXB2, PON3, GCM2, HAS2-AS1, SATB1, ADGRG2, TRIB2, PON2, PCDH17, CRIP1,
MAL2, C2orf81, ACYP2, HS3ST4, LRRC8E, FGF8, DUSP3, TLR2, LRCH4, SFRP4, POU3F1, RSPH4A, SPRED2, NBEAL1, ARHGEF3, AADAT, HACD4, TRIM47

Study: PMID:19796622
